# L-tyrosine catabolic process

Organism: Candida albicans SC5314
Source: Gene Ontology annotations
Aspect: biological process
Evidence codes: IBA biological aspect of ancestor

The chemical reactions and pathways resulting in the breakdown of L-tyrosine.

Genes annotated directly (1):
- CAALFM_C206350CA (uncharacterized protein): involved in, IBA

Identifier: GO:0006572
Synonyms: tyrosine breakdown; tyrosine catabolism; tyrosine degradation
Parent terms: is a amino acid catabolic process; is a aromatic amino acid catabolic process; is a proteinogenic amino acid catabolic process
